Organism: Mus musculus
Source: MSigDB 2026.2.Mm, WikiPathways

Members (44):
Stat5a, Ccnd2, Cbl, Irf1, Bcl2l11, Gsk3b, Blk, Raf1, Stat5b, Ptk2b, Irs1, Rb1, Map2k1, Akt1, Irs2, Map2k2, Foxo1, Cblb, Stat3, Shc1, Sos1, Stam, Cdk4, Mcl1, Il2rg,
Fyn, Lyn, Stat1, Mapk1, Jak3, Stam2, Bax, Foxo3, Cdk2, Mapk3, Cltc, Muc1, Il7r, Grb2, Jak1, Pik3r1, Bad, Ccna2, Hras

Set: WP_IL_7_SIGNALING_PATHWAY
IL 7 signaling pathway
Exact source: WP297
